synapsis (GO:0007129)
Drosophila melanogaster, FlyEnrichr library GO Biological Process 2018

Set type: genes annotated to a Gene Ontology biological process

Genes (9):
ball, c(3)G, cona, corolla, CycE, narya, nenya, Nipped-B, SA1
